HIV-Associated Lipodystrophy Syndrome
Homo sapiens, Harmonizome dataset HuGE Navigator Gene-Phenotype Associations

Set type: phenotype
Association: gene-phenotype associations by automated GWAS curation
Measurement: genetic association by text-mining

Genes (30):
ESR2, LTA, AGPAT2, CD14, BSCL2, MMP1, HLA-B, LMNA, IRF6, TNF, RXRG, APOC3, FAS, ESR1, HLA-DQB1, ADIPOQ, PPARA, LPIN1, IL6, ZMPSTE24, PPARG, TLR4, CEBPB, LBP, IL18,
HFE, CEBPA, ADRB2, HLA-A, ADRB3
